Transcription factor: DUXA (double homeobox A)
Species: Homo sapiens
Database: ChEA3 tissue library, hematopoietic
Content: genes co-expressed with the factor in samples of this tissue

Co-expressed genes (300):
ADCY2, IGFL1P2, AKAP19, RP11-260A9.1, MTCYBP10, RP11-88L20.1, TUBB4BP1, RP11-70K10.2, MRPS17P5, KRTAP19-3, VN1R6P, RP11-585K6.2, RP11-1072C15.7, HTN1, RP11-421N10.1, MS4A10, PRSS59P, OR2A41P, SALL4P1, CFAP57, AC104297.1, RP1-107N3.1, SERPINA12, BNIP3P34, RP11-428G5.7,
TPMT, RP5-937E21.1, CFAP68, RP11-746P2.6, TMC2, KIAA2012, RP11-344N17.6, UQCC1, ENSAP1, GABARAPL3, AC007389.2, CCDC74B, FDPSP4, ZNF843, RP11-1217F2.22, CTD-2272G21.3, GPM6BP3, CCDC27, NR1I3, KRT8P20, PPARG, P2RX5-TAX1BP3, FAUP2, SLC44A3-AS1, ANKS1B,
MIR9-1HG, ADAM29, KRTAP13-1, RIMKLA, CACNA2D1, CA5A, MRPS17P1, LGI1, PTGR1, DENND2C, RP11-209M4.1, RNF207, DGKB, GGT6, ORC2, SULT1A2, DNAJC22, AC087651.2, OLA1P3, TMPRSS3, RPL23AP29, NIPAL1, PCDHA4, RPL23AP73, CHST6,
CHDH, MOGAT3, RP11-820K3.3, NPFFR1, INGX, CFAP74, AC012454.4, OR4F28P, HES2, LRRC34, UTS2B, RP11-556I14.3, MTND1P26, B3GNT4, SH2D3A, BMPR1A, SULT2A1, HAP1, OR13I1P, PDE4C, USHBP1, SLC47A2, MTND1P17, ZNF713, SLC29A4,
RBFOX3, CC2D2A, ALDH8A1, ODAPH, PDCL3P3, AC073065.3, IGLVIVOR22-1, PLPP2, RP11-382D8.5, DTNA, KCNV1, ADH1B, RIMS2, RPL7AP23, FAM47E, ARHGAP8, TIPE3, SYNPO2L, FER1L4, ABCA8, ACSM2B, TLCD2, NTSR2, RPL21P135, RNF170,
LRP2BP, OTUD7B, SOX5P1, RP11-402K9.1, RPLP0P2, MYH7B, ZNF221, RP11-356O22.4, ACER2, MOBP, EML1, FITM2, CREG2, TSLIG3C, DRAXIN, ANKS4B, PLA2G4C, TYRO3, CAPZA1, CFAP221, TMEM134, DACT3, RP11-805L22.2, ANKUB1, KSR2,
MAPK8IP2, FGGY, OR4U1P, DOCK8-AS1, PPIAL4G, LCTL, TMEM120B, PDE12, ZNF527, MAS1, ACBD7, SCIN, CATSPERB, RP11-617J18.1, RP11-162G10.1, TMPRSS6, KCNJ6, SSTR2, PIGR, EYS, AC008132.13, PDE11A, NDE1P2, PON2, TCF23,
NDUFV2P1, COL19A1, ZNF829, RP11-216N14.7, RP13-130D24.1, PRKN, CYCSP38, HOMER2, RFTN2, SLC7A14, SLC17A5, XPNPEP3, Z97634.3, ERBB2, STMND1, GPC2, DNAJC24, DNAL1, KCNG1, CLCN2, CYP1A2, LRRN4CL, LHFPL5, KCTD19, A1BG,
KIAA1210, CHRNA5, MAGEA10, CAMK2N2, RSPH10B, SAMD5, PTK6, CFL1P1, TACC2, ACER1, RP13-198D9.4, RADIL, SHE, GSTM2, ASAP3, HMGB1P8, GLB1L3, GRAMD4P2, DMBX1, AC010904.1, CHST5, H2BC26, PLA2G5, SNTB2, KRT71,
ELF5, PAK4, PRELP, CTRC, RSPH10B2, FAM177A1, PGBD5, RP11-597G23.1, NOTO, DIAPH3, TNNT2, TINCR, GYG2P1, PDE6A, CNKSR3, SEPTIN4, NPHP1, GALR1, GP2, RP11-231P20.6, RP11-407P2.1, MARVELD3, RPS3AP6, TSPAN10, HMGB1P39,
RPS3AP5, MAPT, RP3-476K8.4, HRH4, LASP1NB, ENDOV, RP11-65E10.1, FTLP6, GTF2IRD2, C4BPA, AC009965.1, CTD-2192J16.15, HAMP, RP11-665C14.1, CCBE1, AC063976.7, LIX1, MSANTD1, SH2D6, ZNF793, PIPOX, TRIM65, RP11-231P20.2, MYO15A, STOML1,
POMK, C6orf132, CX3CL1, C2orf92, FFAR4, LUZP2, G6PC1, EFCAB12, SLC14A2, YWHAQP5, RP1-34L19.1, TMEM143, DMC1, MACROD2, PRSS27, PTPN3, RERG, SLC28A2, CYP4F8, ZNF526, FLJ42102, NPHS1, RP11-77H9.1, RPS3AP26, SPATA6L
